# Early onset schizophrenia

Organism: Homo sapiens
Source: DisGeNET, all sources
Class: Mental or Behavioral Dysfunction

Score 0.3 or more (3):
NDUFS1, DNMT3B, SOX10

Score below 0.1, mostly text-mined (12):
APOE, NOTCH4, BDNF, CHRNA5, DLG1, DRD1, EGF, GRIN2B, MECP2, NDUFS2, POMC, SNRNP70

UMLS: C1656427
